Set: Splanchnic Vein Thrombosis
Species: Homo sapiens
Database: Harmonizome dataset DisGeNET Gene-Disease Associations
Description: The term splanchnic vein thrombosis encompasses Budd-Chiari syndrome (hepatic vein thrombosis), extrahepatic portal vein obstruction (EHPVO), and mesenteric vein thrombosis; the word splanchnic is used to refer to the visceral organs (of the abdominal cavity). (Human Phenotype Ontology, HP_0030247)
Link: https://www.disgenet.org/browser/0/1/0/C4022560
Set type: disease
Association: gene-disease associations curated from genetic association studies
Measurement: genetic association by data aggregation from genome-wide association and other genetic association studies

Genes (15):
SPINK1 ABL1 SP1 CTRC BCR CPA1 CALR JAK2 MPL CPB2 PRSS1 CFTR CASR PRSS2 PIGM
